# Urethral Obstruction

Organism: Homo sapiens
Source: Harmonizome dataset DisGeNET Gene-Disease Associations
Set type: disease
Association: gene-disease associations curated from genetic association studies
Measurement: genetic association by data aggregation from genome-wide association and other genetic association studies

Genes (16):
TRPM2, NOS1, GJA1, GJB2, CCN2, TNF, IL1B, SIRT2, TP53, MAPK1, HPSE2, HAVCR1, LRIG2, FN1, TGFB1, MDM2

Link: https://www.disgenet.org/browser/0/1/0/C0041972
